# Epithelial cell, Bronchial vessel

Organism: Homo sapiens
Source: CellMarker 2.0
Tissue: Bronchial vessel
Condition: normal

Marker genes (33):
- ASCL3 (achaete-scute family bHLH transcription factor 3): experiment (PMID 33208946)
- CCDC78 (coiled-coil domain containing 78): experiment (PMID 33208946)
- CALCA (calcitonin related polypeptide alpha): experiment (PMID 33208946)
- ASCL2 (achaete-scute family bHLH transcription factor 2): experiment (PMID 33208946)
- FOXJ1 (forkhead box J1): experiment (PMID 33208946)
- AGER (advanced glycosylation end-product specific receptor): experiment (PMID 33208946)
- SPDEF (SAM pointed domain containing ETS transcription factor): experiment (PMID 33208946)
- FOXI1 (forkhead box I1): experiment (PMID 33208946)
- ASCL1 (achaete-scute family bHLH transcription factor 1): experiment (PMID 33208946)
- MUC5AC (mucin 5AC, oligomeric mucus/gel-forming): experiment (PMID 33208946)
- DAPL1 (death associated protein like 1): experiment (PMID 33208946)
- CFTR (CF transmembrane conductance regulator): experiment (PMID 33208946)
- CCKAR (cholecystokinin A receptor): experiment (PMID 33208946)
- TP63 (tumor protein p63): experiment (PMID 33208946)
- SFTPC (surfactant protein C): experiment (PMID 33208946)
- PRR4 (proline rich 4): experiment (PMID 33208946)
- CYP2F2: experiment (PMID 33208946)
- MUC5B (mucin 5B, oligomeric mucus/gel-forming): experiment (PMID 33208946)
- CHGA (chromogranin A): experiment (PMID 33208946)
- MUC1 (mucin 1, cell surface associated): experiment (PMID 33208946)
- TP73 (tumor protein p73): experiment (PMID 33208946)
- LTF (lactotransferrin): experiment (PMID 33208946)
- LPO (lactoperoxidase): experiment (PMID 33208946)
- CLIC5 (CLIC family member 5): experiment (PMID 33208946)
- TUBB1 (tubulin beta 1 class VI): experiment (PMID 33208946)
- KRT5 (keratin 5): experiment (PMID 33208946)
- PDPN (podoplanin): experiment (PMID 33208946)
- ETV5 (ETS variant transcription factor 5): experiment (PMID 33208946)
- DCLK1 (doublecortin like kinase 1): experiment (PMID 33208946)
- SCGB3A2 (secretoglobin family 3A member 2): experiment (PMID 33208946)
- SFTPB (surfactant protein B): experiment (PMID 33208946)
- SFTPD (surfactant protein D): experiment (PMID 33208946)
- KRT14 (keratin 14): experiment (PMID 33208946)

Cell Ontology: CL:0000066
Papers: A molecular cell atlas of the human lung from single-cell RNA sequencing. Nature 2020 (PMID 33208946)
